# 'de novo' IMP biosynthetic process

Organism: Gallus gallus
Source: Gene Ontology annotations
Aspect: biological process
Evidence codes: IBA biological aspect of ancestor; IEA electronic annotation; TAS traceable author statement

The chemical reactions and pathways resulting in the formation of IMP, inosine monophosphate, by the stepwise assembly of a purine ring on ribose 5-phosphate.

Genes annotated directly (6):
- ATIC (5-aminoimidazole-4-carboxamide ribonucleotide formyltransferase/IMP cyclohydrolase): involved in, IBA; IEA
- ADSL (adenylosuccinate lyase): involved in, TAS; IEA
- PPAT (phosphoribosyl pyrophosphate amidotransferase): involved in, IEA
- GARTL (phosphoribosylglycinamide formyltransferase, phosphoribosylglycinamide synthetase, phosphoribosylaminoimidazole synthetase like): involved in, IEA
- PAICS (phosphoribosylaminoimidazole carboxylase and phosphoribosylaminoimidazolesuccinocarboxamide synthase): involved in, IEA; IBA
- GART (phosphoribosylglycinamide formyltransferase, phosphoribosylglycinamide synthetase, phosphoribosylaminoimidazole synthetase): involved in, TAS; IEA

Identifier: GO:0006189
Synonyms: 'de novo' IMP anabolism; 'de novo' IMP biosynthesis; 'de novo' IMP formation; 'de novo' IMP synthesis
Parent terms: is a IMP biosynthetic process
